Organism: Homo sapiens
Source: miEAA, miRWalk GO mature

microRNAs (40):
- hsa-miR-106b-5p
- hsa-miR-503-5p
- hsa-miR-155-5p
- hsa-miR-342-3p
- hsa-miR-150-5p
- hsa-miR-25-3p
- hsa-miR-103a-3p
- hsa-miR-221-3p
- hsa-miR-205-5p
- hsa-miR-93-5p
- hsa-miR-125b-5p
- hsa-miR-186-5p
- hsa-miR-9-5p
- hsa-miR-17-5p
- hsa-miR-92a-3p
- hsa-miR-22-3p
- hsa-miR-21-5p
- hsa-mir-186
- hsa-miR-148b-3p
- hsa-miR-96-5p
- hsa-miR-615-3p
- hsa-miR-185-5p
- hsa-miR-140-5p
- hsa-miR-483-3p
- hsa-let-7c-5p
- hsa-let-7a-5p
- hsa-miR-26b-5p
- hsa-miR-215-5p
- hsa-miR-31-5p
- hsa-miR-34a-5p
- hsa-miR-192-5p
- hsa-miR-504-5p
- hsa-miR-222-3p
- hsa-miR-877-3p
- hsa-miR-1-3p
- hsa-miR-16-5p
- hsa-miR-335-5p
- hsa-miR-32-5p
- hsa-miR-296-5p
- hsa-miR-124-3p

microRNA set: GO0051209 release of sequestered calcium ion into cytosol
